# phosalone

Organism: Homo sapiens
Source: DSigDB
Evidence: PubChem bioassay activity

Targets (8):
- VDR (vitamin D receptor): Potency 35.4813 uM
- AR (androgen receptor): Potency 65.5705 uM
- NR1I2 (nuclear receptor subfamily 1 group I member 2): Potency 10.0 uM
- HSPB1 (heat shock protein family B (small) member 1): Ratio Potency (uM) 54.941 uM
- CYP19A1 (cytochrome P450 family 19 subfamily A member 1): Potency 65.5705 uM
- CYP3A4 (cytochrome P450 family 3 subfamily A member 4): Potency 0.7943 uM
- NFE2L2 (NFE2 like bZIP transcription factor 2): Potency 9.6885 uM; Ratio Potency (uM) 10.0676 uM; Ratio Potency (uM) 26.1041 uM; Potency 27.306 uM
- AHR (aryl hydrocarbon receptor): Potency 32.8631 uM; AhR Potency (uM) 32.8631 uM; AhR Potency (uM) 33.082 uM; Potency 61.1306 uM
